microRNA set: ZNF799
Species: Homo sapiens
Database: miEAA, miRTarBase mature

microRNAs (68):
hsa-let-7a-5p hsa-let-7b-5p hsa-let-7c-5p hsa-let-7d-5p hsa-let-7e-5p hsa-let-7f-5p hsa-let-7g-5p hsa-let-7i-5p hsa-miR-1-3p hsa-miR-1206 hsa-miR-1247-3p hsa-miR-1266-5p hsa-miR-1298-5p hsa-miR-1304-3p hsa-miR-19a-5p hsa-miR-19b-1-5p hsa-miR-19b-2-5p hsa-miR-202-3p hsa-miR-2052 hsa-miR-3155a hsa-miR-3155b hsa-miR-3614-5p hsa-miR-3622b-5p hsa-miR-3664-3p hsa-miR-3689d
hsa-miR-375-3p hsa-miR-3919 hsa-miR-4305 hsa-miR-4447 hsa-miR-4458 hsa-miR-4472 hsa-miR-4500 hsa-miR-4518 hsa-miR-452-5p hsa-miR-455-3p hsa-miR-4676-3p hsa-miR-4678 hsa-miR-4695-3p hsa-miR-4756-3p hsa-miR-4772-3p hsa-miR-484 hsa-miR-5700 hsa-miR-6076 hsa-miR-6134 hsa-miR-6499-3p hsa-miR-6500-3p hsa-miR-6516-5p hsa-miR-6736-3p hsa-miR-6739-3p hsa-miR-6751-5p
hsa-miR-6752-5p hsa-miR-6787-3p hsa-miR-6797-3p hsa-miR-6799-5p hsa-miR-6800-3p hsa-miR-6803-5p hsa-miR-6807-5p hsa-miR-6835-5p hsa-miR-6842-5p hsa-miR-6851-5p hsa-miR-6853-3p hsa-miR-6890-3p hsa-miR-7110-5p hsa-miR-7856-5p hsa-miR-892c-3p hsa-miR-892c-5p hsa-miR-92a-2-5p hsa-miR-98-5p
